# perirenal fat

Organism: Mus musculus
Source: Alliance of Genome Resources curated wild-type expression
Aspect: anatomical structure

Genes expressed here (3):
- Fto (FTO alpha-ketoglutarate dependent dioxygenase): (TS28, RT-PCR) PMID:18256137
- Pam16 (presequence translocase-asssociated motor 16): (TS28, immunohistochemistry) PMID:12704206
- Rpgrip1l (Rpgrip1-like): (TS28, RT-PCR) PMID:18256137

Identifier: EMAPA:36495
Parent terms: part of adipose tissue
